Organism: Homo sapiens
Source: Enrichr library GO Biological Process 2026
Set type: genes annotated to a Gene Ontology biological process
Resource: http://www.geneontology.org/

Genes (22):
ACAT1, ACOT7, AK3, AK4, COASY, DCAKD, DCK, ME1, NME1, NME2, NME3, NME4, NMNAT1, NMNAT2, NMNAT3, PANK1, PANK2, PANK3, PANK4, PNP, PPCDC, PPCS

Gene list: Nucleoside Phosphate Biosynthetic Process (GO:1901293)
